BRD7 (bromodomain containing 7)
Homo sapiens, TFLink, small-scale evidence

Targets (3):
- BRD2 (bromodomain containing 2): chromatin immunoprecipitation assay, inferred by curator [GTRD, TRRUST]; PMID 27924024, 29087512, 12600283
- BRD3 (bromodomain containing 3): inferred by curator [TRRUST]; PMID 29087512, 12600283
- E2F3 (E2F transcription factor 3): inferred by curator [TRRUST]; PMID 16475162, 15137061, 29087512
